Organism: Mus musculus
Source: miEAA, miRWalk GO mature

microRNAs (1):
mmu-miR-124-3p

microRNA set: GO0051026 chiasma assembly
